Organism: Caenorhabditis elegans
Source: WormEnrichr library GO Biological Process AutoRIF Predicted zscore
Set type: genes predicted for the term from their co-expression with genes already linked to it

Genes (200):
mel-28, hpr-17, cey-2, msh-6, orc-4, W04A8.6, F33E11.3, dsh-2, pole-1, fcp-1, mex-1, mre-11, imb-2, ced-9, lex-1, swsn-7, secs-1, orc-1, sin-3, mcm-10, ulp-2, him-17, C50B6.3, memi-2, swsn-6,
duo-1, sep-1, slx-1, pig-1, tbcd-1, Y95D11A.3, mcm-2, swsn-2.2, zen-4, spdl-1, nos-1, lig-1, ccep-97, set-24, wdr-5.3, npp-14, R04D3.3, cdl-1, smc-4, hsr-9, F56D2.2, nfi-1, wee-1.3, fsn-1, sumv-1,
puf-11, T24D1.2, npp-10, rad-51, gon-4, pola-1, zyg-9, chin-1, mcm-7, apr-1, drsh-1, smc-6, panl-3, zwl-1, mlh-1, rcor-1, memi-3, srgp-1, F54E12.2, bub-3, abi-1, rga-3, mex-5, pup-2, tbc-2,
K11H3.4, cdt-2, wago-1, tim-1, egg-2, hat-1, scc-3, him-1, C50F2.2, mcm-4, spt-16, smc-3, npp-7, cye-1, gld-3, rmh-1, mut-7, mip-2, act-2, gtf-2H3, mes-4, aspm-1, oops-1, nasp-2, memi-1,
ani-1, B0432.10, icp-1, lin-54, isw-1, top-2, unc-71, capg-1, ifet-1, hira-1, gsox-1, smc-5, unc-59, dna-2, sup-17, Y57A10A.31, hrpf-2, smgl-2, T07C4.3, nmy-2, F40F8.11, rif-1.1, nemp-1, sgo-1, puf-3,
hcp-6, T19B4.5, spd-5, lem-4, chk-1, npp-6, set-1, kle-2, him-10, cyk-4, bmk-1, usp-48, K12D12.5, clk-2, Y110A7A.9, hrde-1, C50E3.5, dscc-1, skp-1, efl-1, set-21, Y119C1A.1, rme-2, elli-1, glp-1,
snpc-4, dnsn-1, lin-35, pqn-59, rha-1, spr-5, npp-3, ect-2, bltp-2, apc-1, rpb-3, deps-1, nefr-1, vrk-1, zyg-12, cdk-2, tba-2, hcf-1, cdc-5L, emb-5, dog-1, lotr-1, H04D03.2, cbd-1, scc-1,
D1044.6, spd-1, ztf-20, W06B4.1, Y48G1C.8, R119.1, puf-5, T07F8.4, Y77E11A.7, hcp-4, cpg-1, citk-2, cyp-31A2, hcp-2, athp-1, rae-1, plk-1, klp-19, hcp-1, egg-1, gla-3, pold-1, egg-3, tam-1, rnr-1

Gene set: negative regulation of peptidase activity (GO:0010466)
